osmosensor activity
Dictyostelium discoideum, Gene Ontology annotations

Sensing extracellular osmolarity to initiate a change in cell activity, and spanning the membrane of the cell.

Identifier: GO:0005034
Parent terms: is a transmembrane signaling receptor activity; is a molecular sensor activity
Aspect: molecular function
Evidence codes: IDA direct assay

Genes annotated directly (1):
- acgA (adenylate cyclase): enables, IDA PMID:14718564
